Organism: Gallus gallus
Source: Gene Ontology annotations
Aspect: molecular function
Evidence codes: IBA biological aspect of ancestor; IEA electronic annotation

Genes annotated directly (1):
- SLC25A1 (solute carrier family 25 member 1): enables, IBA; IEA

GO term: citrate secondary active transmembrane transporter activity
Enables the transfer of citrate from one side of a membrane to the other, up its concentration gradient. The transporter binds the solute and undergoes a series of conformational changes. Transport works equally well in either direction and is driven by a chemiosmotic source of energy. Secondary active transporters include symporters and antiporters.
Identifier: GO:0071913
Synonyms: citrate carrier activity
Parent terms: is a tricarboxylate secondary active transmembrane transporter activity; is a citrate transmembrane transporter activity
